Organism: Drosophila melanogaster
Source: FlyEnrichr library GO Biological Process GeneRIF Predicted zscore
Set type: genes predicted for the term from their co-expression with genes already linked to it

Genes (56):
- ADD1 (ADD domain-containing protein 1)
- Aps (Aps pyrophosphatase)
- Cbp80 (cap binding protein 80)
- Cep135 (Centrosomal protein 135kDa)
- chif (chiffon)
- chm (chameau)
- Chro (Chromator)
- ci (cubitus interruptus)
- Cp190 (Centrosomal protein 190kD)
- CtBP (C-terminal Binding Protein)
- da (daughterless)
- Dcp-1 (Death caspase-1)
- Delta (delta)
- dlp (dally-like)
- ed (echinoid)
- glo (glorund)
- Gug (Grunge)
- gukh (GUK-holder)
- hang (hangover)
- Ino80 (INO80 complex subunit)
- Inx2 (Innexin 2)
- Inx3 (Innexin 3)
- jing (jing)
- Kdm5 (Lysine demethylase 5)
- l(2)gl (lethal (2) giant larvae)
- lola (longitudinals lacking)
- mbt (mushroom bodies tiny)
- MED24 (Mediator complex subunit 24)
- Mi-2 (Mi-2)
- mnb (minibrain)
- N (Notch)
- nito (spenito)
- numb (numb)
- Nup153 (Nucleoporin 153kD)
- pbl (pebble)
- PlexB (Plexin B)
- pod1 (pod1 coronin)
- Polr2A (RNA polymerase II subunit A)
- pon (partner of numb)
- Ptp69D (Protein tyrosine phosphatase 69D)
- pzg (putzig)
- rump (rumpelstiltskin)
- S (Star)
- sdk (sidekick)
- Set8 (SET domain containing 8)
- Sfmbt (Scm-related gene containing four mbt domains)
- shg (shotgun)
- Sirt1 (Sirtuin 1)
- Spt6 (Spt6)
- tgo (tango)
- Top2 (Topoisomerase 2)
- trn (tartan)
- Utx (Utx histone demethylase)
- wde (windei)
- Wnt5 (Wnt oncogene analog 5)
- zld (zelda)

Gene list: negative regulation of stem cell differentiation (GO:2000737)
